Structure: somite 07
Species: Mus musculus
Database: Alliance of Genome Resources curated wild-type expression
Identifier: EMAPA:16187
Parent terms: is a trunk somite; part of trunk paraxial mesenchyme
Aspect: anatomical structure

Genes expressed here (9):
- Myf5 (myogenic factor 5): (TS14, immunohistochemistry) PMID:7929574
- Hoxa3 (homeobox A3): (TS13, RNA in situ) PMID:2904354
- Nav2 (neuron navigator 2): (TS15, RNA in situ) PMID:15158073
- Hoxa5 (homeobox A5): (TS12, RNA in situ) PMID:10030592
- Fgf7 (fibroblast growth factor 7): (TS15, RNA in situ) PMID:8186145; (TS16, RNA in situ) PMID:8186145
- Pax1 (paired box 1): (TS15, RNA in situ) PMID:7915533
- Hoxb5 (homeobox B5): (TS12, immunohistochemistry) PMID:1353982
- Hoxb4 (homeobox B4): (TS17, RNA in situ) PMID:12736215; (TS17, immunohistochemistry) PMID:12736215
- Prtg (protogenin): (TS13, RNA in situ) PMID:16881056
